Organism: Xenopus laevis
Source: Gene Ontology annotations
Aspect: biological process
Evidence codes: IEA electronic annotation; ISS sequence or structural similarity

Genes annotated directly (3):
- slc30a2.S (solute carrier family 30 member 2 S homeolog): acts upstream of or within, IEA
- slc30a2.L (solute carrier family 30 member 2 L homeolog): acts upstream of or within, IEA
- slc30a8.L (solute carrier family 30 (zinc transporter), member 8 L homeolog): acts upstream of or within, ISS

Further genes annotated to more specific terms (4):
slc30a6.S slc30a7.S slc30a7.L slc30a6.L

GO term: zinc ion import into organelle
The directed import of zinc(2+) from the cytosol, across an organelle membrane, into the organelle.
Identifier: GO:0062111
Parent terms: is a zinc ion transmembrane transport
Child terms with annotated genes: zinc ion import into Golgi lumen (4)
